Therapeutic Target Database, successful target

Drugs by highest clinical status
Approved: Betazole (antagonist); Cimetidine (antagonist); Ranitidine (antagonist); Famotidine (antagonist); Nizatidine (antagonist)
Withdrawn from market: Ebrotidine (modulator)
Discontinued in Phase 3: Pibutidine (modulator); Osutidine (antagonist); KU-1257 (antagonist)
Discontinued in Phase 2: Lavoltidine (antagonist); IGN-2098 (antagonist)
Discontinued in Phase 1: CP-66948 (antagonist); TRM-115 (antagonist); Z-300 (antagonist)
Terminated: CP-331 (modulator); FRG-8701 (modulator)
Investigative: [125I]iodoaminopotentidine (antagonist); tiotidine (antagonist); amthamine (agonist); Dimaprit (agonist); Metiamide (antagonist); iodoaminopotentidine (antagonist); VUF-10148 (inhibitor); oxo-arpromidine (agonist); arpromidine (agonist); UR-PG146 (agonist); burimamide (agonist); WAY-207024 (inhibitor); impromidine (agonist); (+/-)-nantenine (inhibitor); 4-(4-butylpiperidin-1-yl)-1-o-tolylbutan-1-one (inhibitor)

Function: Appears to regulate gastrointestinal motility and intestinal secretion. Possible role in regulating cell growth and differentiation. The activity of this receptor is mediated by G proteins which activate adenylyl cyclase and, through a separate G protein-dependent mechanism, the phosphoinositide/protein kinase (PKC) signaling pathway. The H2 subclass of histamine receptors mediates gastric acid secretion.
Class: GPCR rhodopsin
Synonyms: Histamine receptor 2; HH2R; Gastric receptor I
Gene: HRH2
Target: Histamine H2 receptor (H2R)
